Organism: Rattus norvegicus
Source: miEAA, miRWalk GO mature

microRNAs (3):
rno-miR-125a-3p, rno-miR-125a-5p, rno-miR-455-5p

microRNA set: GO0043534 blood vessel endothelial cell migration
